Organism: Homo sapiens
Source: miEAA, NPInter precursor

microRNAs (2):
hsa-mir-30c-1, hsa-mir-24-1

microRNA set: NONHSAG054962
